IRX6 (iroquois homeobox 6)
Homo sapiens, ChEA3, GTEx co-expression library

Content: the 300 genes whose expression follows the factor's most closely across GTEx samples

Co-expressed genes (300):
PALMD, AQP7, PNLIPRP3, FAM89A, HEBP2, ADRB2, IRX3, ADAM15, KLF4, CIDEA, LPL, EFNB1, ACAD9, LY6G6C, PSAPL1, SLC10A6, DMKN, KRTDAP, IRX5, TMEM45A, PPP1R13L, CTNNBIP1, PNPLA2, WFDC5, TRARG1,
KRT80, CD36, PKD1L2, SLCO4A1-AS1, POU2F3, BPIFC, CD300LG, IGFL2, KRT77, CARD18, ABCA12, NKPD1, SBSN, AFAP1L1, LDAF1, ACER1, TGM5, ALOX12B, GJB4, AVPR2, ALOXE3, TMEM86A, SEMA3G, IRX4, GSDMA,
RNF227, PPP1R14C, ETV3, LVRN, SERPINA12, ATP6V1C2, LGALSL, EDDM13, AADACL2, HS3ST6, GATA3, NIPAL4, EGFR, PLIN1, ADGRF2P, DEGS1, CASP14, PLA2G4F, GABRE, KRT10, SDR9C7, KRT1, IFFO2, ACVR2A, TINCR,
GJB3, LIPE, APCDD1, LINC02237, CASZ1, CYP26B1, LORICRIN, LIPM, KPLCE, PLIN4, THEM5, IGFL3, GPNMB, KLC3, TRIM35, PPARG, XG, GPD1, VKORC1L1, HOXC13-AS, POF1B, PKP1, IDE, CLDN1, LGALS7,
INHBB, SERPINB7, RORA, BLMH, SP5, ASPRV1, TMPRSS13, MEOX1, ADGRF4, FAM241A, IL37, CALML5, LYPD5, GAN, LAMB4, CST6, KLF8, LINC02247, LIPK, KCNK7, COL17A1, TNS4, IL20RA, SNX21, CYP4F22,
CEBPA, DSC1, EFNA3, LONRF1, TUFT1, SIK1, LCE2B, EEF2K, PCYT1A, TFAP2A, KLK5, HELT, CFD, KPRP, FLG2, EIF4EBP2, DLX5, RNF39, PERP, CIDEC, DLX3, ARHGEF15, SLC66A1LP, DSG1, AACS,
SLC39A2, JAG2, PLA2G2F, WNT11, KDM7A, LINC00640, LCE1C, LIPE-AS1, CDSN, RPLP2, RRAGC, MAP3K6, PLA2G4E, SP6, TMEM164, RDH13, RDH12, LCE1A, SLC19A3, UNC93A, LCE1B, MLIP-IT1, SPTLC3, DGAT2, SPAAR,
EGLN3, C14orf180, KLK7, KRT23, TP63, DNASE1L2, ZNF750, ADIPOQ, CENPP, LINC01527, LCE5A, KLF11, AHNAK2, HOPX, ANKRD35, PGRMC2, EFNA5, CLEC2A, CLTB, DSC3, XKRX, ABHD12B, GHR, IL20RB, JUP,
MMRN2, FBXO27, NECTIN4, SLC35F6, DSP, LCE6A, EN1, MYMX, FOXN1, HR, LCE2C, EXOC6B, RDH5, BICD2, BNIPL, PGLYRP4, FZD4, KRT14, TNN, TIMP4, CXCL14, TLCD3A, TANC1, AIFM2, RPLP1,
KRT79, SPTSSB, BTNL9, IL17RE, C3orf52, NXNL1, RNH1, EBF3, METRNL, EGR3, LINC02067, UGT3A2, GYG2, TNMD, INPP5K, RAMP2, CERS3, LINC01550, IL38, CDHR1, SERPINB5, TRPM1, MIDEAS, RAMP2-AS1, SLC46A2,
ACACB, FLG, TRIM29, DIPK2B, LYPD6B, FABP4, TFAP2C, TSPAN14, FLAD1, IRX2, TNFRSF19, AGPAT2, CD207, RETSAT, PARD6G, IL36RN, ADH1B, IL36B, EPHX3, CPM, STK24, HSPA12B, TMEM132C, CA6, AGTR1,
SDR42E1, NR1D1, NUAK1, ELOVL4, ZNF256, C6orf15, MRGPRX2, LAMTOR4, ADGRL4, GOLM2, KLRF2, LCE1F, LCE2A, LCE2D, MMP27, MYC, PLA2G4E-AS1, CAPNS2, NXPH4, MELTF, VPS13D, MIPEP, KLF6, ZNF366, ALDH3B2
